# Neurog3 (neurogenin 3)

Organism: Mus musculus
Source: TFLink, small- and large-scale evidence

Targets (6):
Atoh8, Insm1, Insm2, Neurod1, Pax4, Vsx2
